microRNA set: Foxh1
Species: Mus musculus
Database: miEAA, TransmiR Transcription factors precursor

microRNAs (43):
- mmu-mir-411
- mmu-mir-496a
- mmu-mir-376b
- mmu-mir-376c
- mmu-mir-300
- mmu-mir-376a
- mmu-mir-1197
- mmu-mir-329
- mmu-mir-539
- mmu-mir-134
- mmu-mir-154
- mmu-mir-3072
- mmu-mir-758
- mmu-mir-380
- mmu-mir-541
- mmu-mir-667
- mmu-mir-453
- mmu-mir-377
- mmu-mir-679
- mmu-mir-494
- mmu-mir-668
- mmu-mir-323
- mmu-mir-666
- mmu-mir-544
- mmu-mir-379
- mmu-mir-381
- mmu-mir-382
- mmu-mir-1188
- mmu-mir-341
- mmu-mir-1193
- mmu-mir-299a
- mmu-mir-487b
- mmu-mir-485
- mmu-mir-654
- mmu-mir-543
- mmu-mir-882
- mmu-mir-412
- mmu-mir-370
- mmu-mir-299b
- mmu-mir-410
- mmu-mir-369
- mmu-mir-495
- mmu-mir-409
